myoclonic-atonic epilepsy
Xenopus laevis, Alliance of Genome Resources disease annotations

An generalized epilepsy characterized by onset of multiple seizure types in the first few years of life and associated with poor prognosis. Affected individuals have cognitive regression and intellectual disability and that has material basis in heterozygous mutation in the SLC6A1 gene on chromosome 3p25.

Identifier: DOID:0060475
Synonyms: childhood onset epileptic encephalopathy; early life seizures; early onset epileptic encephalopathy; EEOC; ELS; EPILEPSY WITH MYOCLONIC ATONIC SEIZURES
Parent terms: is a autosomal dominant disease; is a visual epilepsy; is a Myoclonic Epilepsies; is a Idiopathic Generalized Epilepsy
Evidence codes: IEA electronic annotation

Associated genes (4):
- tbc1d24.2.S (TBC1 domain family, member 24, gene 2 S homeolog): implicated via orthology, IEA based on TBC1D24 (Hsa)
- tbc1d24.2.L (TBC1 domain family, member 24, gene 2 L homeolog): implicated via orthology, IEA based on TBC1D24 (Hsa)
- tbc1d24.L (TBC1 domain family member 24 L homeolog): implicated via orthology, IEA based on TBC1D24 (Hsa)
- slc6a1.S (solute carrier family 6 (neurotransmitter transporter), member 1 S homeolog): implicated via orthology, IEA based on SLC6A1 (Hsa)
